Organism: Escherichia coli K-12
Source: Gene Ontology annotations
Aspect: cellular component
Evidence codes: IPI physical interaction

Genes annotated directly (3):
- metI: part of, IPI PMID:30352853
- metN: part of, IPI PMID:30352853
- metQ: part of, IPI PMID:30352853

GO term: methionine-importing ABC transporter complex
An ATP-binding cassette (ABC) transporter complex that is capable of methionine-importing activity. An example is the bacterial MetNIQ methionine transporter, that consists of the dimeric ATPase subunit MetN located at the cytoplasmic side of the plasma membrane and the dimeric transmembrane subunit MetI. MetQ is regarded as the periplasmic methionine-binding chaperon subunit, and is capable of transporting methionine from the periplasm into the cytoplasm in an ATP-dependent manner.
Identifier: GO:1990197
Synonyms: ATP-binding cassette (ABC) methionine importer complex; ATP-dependent methionine importer complex; ATP-dependent methionine importing complex; ATP-dependent methionine-importing complex
Parent terms: is a ATP-binding cassette (ABC) transporter complex; is a methionine-importing complex
